Htr3b
Mus musculus, miEAA, miRTarBase mature

microRNAs (5):
- mmu-miR-297c-5p
- mmu-miR-297b-5p
- mmu-miR-188-5p
- mmu-miR-297a-5p
- mmu-miR-1903
